Organism: Homo sapiens
Source: Harmonizome dataset TISSUES Text-mining Tissue Protein Expression Evidence Scores
Set type: tissue
Association: protein-tissue associations from automated text-mining of biomedical literature
Measurement: association by text-mining

Genes (448):
GNRH1 AVP POMC CRH PRL TRH SST GHRH TH NPY GAL NPS PDYN OXT DDC NTS GALP CCK NPPA TAC1 FOS ADCYAP1 KISS1R VIP HESX1
PROP1 CLEC2A IGF1 MARCHF7 INS LHX4 LEP PENK PRLH SLC17A6 GAD2 TSHB GFAP NPFFR1 TNNC1 CPA6 IL1B CARTPT DBH SYP NPFF GNRHR KISS1 GH1 CPB1
AGRP PNMT TRHDE CRHR1 UCN ESR1 GRP DIO2 CORT CALCA GNRH2 VGF HCRT LEPR POU1F1 NCAM1 SLC16A2 SPRR1B UBL5 SCG5 PAM GPR50 GAD1 CHAT CPE
ENO2 AQP9 GCG MXRA8 TRIM37 OPRM1 SOX3 RCN1 LHX3 ACE ALB GHRL GABBR1 PTH2R PREP SAXO4 NKX2-1 AVPR1B ACHE EDN3 SCG2 UTS2B KLK11 RESP18 ENPEP
CHGA LRIG1 BDNF NR3C1 KRT79 GAST PTH2 AR TCHHL1 TRPC7 MEA1 ILDR2 GLUL KRT15 THOP1 DRD2 P2RX2 DMXL2 AVPR1A PRPF18 FGF10 PTDSS2 DBI STK33 IRF6
GALR2 OXTR SPRR2D SPRR3 SNTA1 ACP3 LPP KNG1 NPR1 GUCY2C DES OVGP1 SERPINA6 HDC CLIC6 TG PYY OXR1 DNAJC5 LHB MGAM RBFOX3 RNPEP PPY KRT8
IL1A ILDR1 CADPS DNAH8 FLG UTS2R RAX SCN7A PRLR TSPO NGFR SULT4A1 VAMP3 CALM3 CALM2 RAB3A SMUG1 GNRHR2 CALM1 DECR1 PSENEN PCSK2 PON1 PUS1 GHSR
TECTA KAZN USP33 CIAO1 RICTOR TACR3 ADD2 FTL POU3F3 RNASEH2A NES HCRTR1 CNR1 FTH1 TPH1 ADM RIMS3 TNF GRIK1 SYT17 GPHN NTF3 KRT14 SSTR1 KRTDAP
QPCT REN OPRK1 HSD11B2 BCS1L PRLHR VAPA SLC18A3 NGF WSB1 NPBWR1 SLC17A7 AQP4 TXNL4B PGF TCHH KRT20 CA4 VAMP1 MGP HSD17B8 GRIA1 IVL SYN1 VIM
NPW IGF1R DAGLB NMB MANF SLC3A2 SLC32A1 GPHB5 LAP3 PPP1R1B KCNMA1 TFF3 SLC17A5 POU3F2 PGR MRGPRX2 PLG PDCL3 OTX2 EYA3 NAPSA NRCAM TAC3 NMU MC4R
LACRT MED23 CALB2 STAB2 CGA NHS RNASE3 HTN3 FXYD6 MPZ OPN5 CRHBP CD34 KIFAP3 FGF2 SSTR2 RAB3GAP1 EGFR PLVAP DAGLA CNST INSL5 PANX3 MAP2 PANX2
CDC42 GLRX RHOD MAP4 ATP7A ETV1 IGFBP5 NPPC GALR1 PCSK6 RSPO3 SLCO1C1 AHSA1 FXYD2 FABP7 ENTPD2 SLC16A7 EPRS1 EHMT1 CLDN5 NPB SLC16A4 KCNJ8 LGR6 SSTR4
TF TAP1 TPD52L1 SLC16A3 QPRT SHANK2 DBT NPFFR2 OR3A1 DEPTOR TJP1 IARS1 STRA6 DTNB AKR1C3 HLA-DOB PGRMC2 GCKR NEIL3 BARHL1 STX5 MED28 SLC1A2 STXBP1 COX5A
YME1L1 SCGB3A2 SLC23A1 RAB18 NDUFB11 SYT3 LMBR1 GCK TSPYL2 SELENOS PRIMA1 ITGA8 OLIG1 C12orf57 ADAMTS2 TGOLN2 PTPRS FOXD3 SLC6A6 HSF4 SLC1A3 PIGF TFRC THEM5 TNC
PLD1 PGRMC1 LRCH4 PGLS NOTCH1 DNPH1 CLDN1 ATXN3 DIO3 CLDN7 CD4 PRTN3 ENPP1 MGLL PLCB4 SLC2A2 LEFTY1 HAP1 SYT1 ECT2 TFF2 FN1 MAPT NAPA AQP8
KLK3 BCAN THAP1 CNTF TFF1 STX1B PANX1 NPTXR PTPN3 ATP5PF DYSF TXNIP CXXC5 PSMB4 RARRES2 NPTX2 MIF HMGB1 UCN3 SHC4 CPLX2 KRT7 ARF6 SYT2 DDO
PLA2G1B KLK8 FXYD1 MED1 APP ASPH GJA1 BTNL2 IL1RN FURIN SCEL WDFY2 PRKAR1A AQP5 CREB1 ITGA2 IL6 HTR2C TSPY1 CXCL8 STATH ALK DLD BCHE RTN4R
DLL4 ELL RDX CLDN3 MFGE8 SOD3 SOX2 CNOT2 UTRN GIPC1 CTNND1 GPHA2 LAMA2 EML4 ACAA1 ADM2 CDK11A L1CAM ARVCF CASR LUZP6 EDN1 SHH

Gene set: neurohypophysis
The portion of the pituitary gland that is composed of the infundibulum and posterior lobe and is concerned with the secretion of various hormones. (BRENDA Tissue and Enzyme Source Ontology, BTO_0000937)
